# adenoid cystic carcinoma

Organism: Saccharomyces cerevisiae S288C
Source: Alliance of Genome Resources disease annotations
Evidence codes: IEA electronic annotation

An adenocarcinoma that is characterized by bands or cylinders of hyalinized or mucinous stroma separating or surrounded by nests or cords of small epithelial cells.

Associated genes (4):
- MEC1 (protein kinase MEC1): implicated via orthology, IEA based on ATR (Hsa)
- CYC8 (transcription regulator CYC8): implicated via orthology, IEA based on KDM6A (Hsa)
- MUP1 (Mup1p): marker via orthology, IEA based on SLC7A5 (Hsa)
- RAT1 (ssRNA exonuclease RAT1): implicated via orthology, IEA based on XRN2 (Hsa)

Further genes annotated to more specific terms (1):
- YUH1 (ubiquitin-specific protease YUH1)

Identifier: DOID:0080202
Synonyms: adenocystic carcinoma; adenocystic carcinomas; adenoid cystic carcinomas; cylindroma; cylindromas
Parent terms: is a carcinoma; is a tonsil cancer
Child terms with annotated genes: salivary gland adenoid cystic carcinoma (1)
